# PMC5932012-41467 2018 4180 MOESM18 ESM.xlsx-Table 19-GSEA Gene lists-Zuber Myb KD UP HUMAN

Organism: Homo sapiens
Source: Enrichr library Rummagene signatures
Set type: gene sets mined from supplementary tables of open-access papers
Resource: https://rummagene.com/

Labelled up (456):
ABCG1, ABHD5, ABTB1, ABTB2, ACP3, ACSBG1, ACTA2, ACVRL1, ADAM8, ADCY2, ADORA2B, ADPGK, AGPAT4, AHNAK, ALOX15, ALOX5, ANKH, ANO10, ANTXR2, ANXA1, ANXA4, APH1B, APLNR, APOC2, AQP9,
AREG, ARFGEF1, ARG2, ARHGAP25, ARHGAP6, ARHGEF3, ARL4C, ARRDC3, ASPH, ASPRV1, ATF3, ATP2C1, ATP6V1D, ATP7A, ATXN1, BACH1, BANK1, BBLN, BBX, BCL2L11, BCL6, BHLHE40, BLCAP, BMP2, BMX,
BST1, BTG2, C5AR1, CA4, CALCRL, CAMK1D, CAMP, CAP1, CAPG, CAPN2, CARD6, CARHSP1, CAST, CCDC92, CCL15, CCL18, CCL23, CCL3, CCL3L1, CCL3L3, CCL4, CCL4L1, CCL4L2, CCPG1, CCR1,
CD177, CD200R1, CD200R1L, CD274, CD300LB, CD300LD, CD68, CD74, CD84, CD9, CDC42EP2, CDH17, CDKN1A, CDKN2A, CDKN2B, CEACAM1, CEACAM21, CEACAM3, CEACAM4, CEACAM5, CEACAM6, CEACAM7, CERCAM, CKAP4, CLEC4A,
CLEC4D, CLEC4E, CLEC5A, CLEC6A, CLN3, CLN5, CLOCK, CNR2, COL5A1, COQ10B, CRISPLD2, CRTAC1, CSF1, CSF2RB, CSTA, CTSL, CTSS, CTSV, CXCL1, CXCL2, CXCL3, CYBB, CYP4F3, DACH1, DAPK2,
DDX3Y, DEGS1, DHRS3, DHRS7, DUSP1, DUSP22, DUSP5, DUSP6, E2F2, EEIG1, EGR1, ELL2, EMILIN2, EMP1, EPSTI1, ETS1, EVI2A, EXOC1, F2RL2, FAM110C, FAS, FBLIM1, FBP1, FBXL3, FCGR3A,
FCGR3B, FCHO2, FCRL1, FCRL2, FGR, FHIP1A, FMO5, FN1, FOSL2, FPR1, FPR2, FPR3, FST, FXYD5, FYB1, GABBR1, GADD45G, GALNT6, GAS7, GCNT1, GCNT2, GLIPR2, GNG2, GNS, GP1BB,
GPNMB, GPR174, GPR18, GPR34, GRINA, GSK3B, HAO1, HCK, HERPUD2, HLX, HMOX1, HPSE, HSPA2, HVCN1, ID2, IER3, IER5, IFITM1, IFITM2, IFITM3, IFNGR2, IKZF3, IL10RA, IL17RA, IL18,
IL18R1, IL18RAP, IL1R2, IL1RN, IL2RG, IL33R, IL7R, INHBA, IRF7, IRF9, IRX5, ITGA2B, ITGAM, ITGAX, ITGB2, ITGB7, ITIH5, JUND, KBTBD7, KCNJ10, KCTD12, KIAA0513, KLC3, KLF10, KLF2,
KLF4, KLF5, KLF6, KLF7, KLK1, KLRD1, L1CAM, LATS2, LCN2, LEPROTL1, LGALS3, LGMN, LPCAT2, LPL, LPP, LRRC8C, LRRK2, LSP1, LTB, LTF, LYST, MACIR, MAP1LC3A, MAP4K4, MARCHF1,
MCTP1, METRNL, MFSD6, MGLL, MGST1, MMD, MMP8, MMP9, MOCOS, MSRA, MYADM, MYL2, MYO1D, NDRG1, NEDD9, NFKBIA, NFKBIZ, NIBAN1, NIBAN2, NOTCH1, NOTCH2, NPR2, NQO1, NR3C1, NRIP1,
NRP1, OAS2, OAS3, OIT3, OLFM1, OLFML2B, OSM, OSTF1, P2RY1, P2RY10, P2RY6, PADI2, PADI4, PAG1, PARP3, PARP4, PAX8, PCBP4, PDCD1LG2, PDPN, PDZD4, PEAR1, PELI1, PER2, PERP,
PHF20L1, PHLDA1, PIK3R3, PILRB, PKP3, PLAUR, PLEK, PLK2, PNRC1, PPBP, PPM1L, PPP1R3B, PPP1R3D, PRMT2, PROK2, PSG1, PSG3, PSG4, PSG6, PSG7, PSG8, PSG9, PTPRCAP, RAB19, RAB20,
RAB37, RAB3D, RAP2A, RASGRP4, RASSF3, RBMS1, RBPMS, RCHY1, RECK, REEP3, REPS2, RESF1, RETNLB, RETREG1, RGS1, RGS18, RGS2, RHOC, RHOF, RHOU, RIN2, RNASE6, RNF11, RRAS, RTP4,
RYR1, S100A4, S100A6, S100A9, SAMD8, SAMD9L, SAMHD1, SDC4, SELL, SERINC5, SERPINA11, SERPINB2, SERPINB6, SERPINB9, SERTAD1, SERTAD3, SESN1, SGK1, SGMS1, SH3BP5, SH3GLB1, SIPA1L2, SKIL, SLA2, SLC11A1,
SLC12A5, SLC15A3, SLC23A2, SLC24A3, SLC25A16, SLC25A24, SLC27A4, SLC2A14, SLC2A3, SLC2A6, SLC35A5, SLC37A3, SLC41A2, SLC6A6, SLC7A11, SLC7A8, SLFN12, SLFN12L, SMAD3, SMOX, SNTB2, SORBS1, SPP1, SQOR, ST3GAL5,
ST3GAL6, ST6GAL1, STAP1, STK10, STK17B, STX11, SULF2, SUSD3, SYCP2, SYNE1, TBC1D10C, TBC1D8, TCP11L2, TECPR1, TESC, TGFBR2, TGM2, THBS1, TIMP2, TINAGL1, TJP1, TMCC1, TMCC3, TMEM154, TMEM202,
TMEM71, TNFSF14, TOB1, TP53INP1, TP53INP2, TPD52, TRDN, TREM1, TRIB1, TRPM2, TSC22D1, TSPAN17, TUBB2A, TXNIP, UBL3, UBLCP1, UPP1, USP18, USP41P, VCL, VIL1, XAF1, YPEL3, ZBP1, ZBTB7A,
ZFP36, ZFP36L1, ZNF318, ZNF503, ZNF516, ZSWIM6

Study: PMC5932012
